Organism: Danio rerio
Source: Gene Ontology annotations
Aspect: biological process
Evidence codes: IBA biological aspect of ancestor; IEA electronic annotation

Genes annotated directly (1):
- xpot (exportin, tRNA (nuclear export receptor for tRNAs)): involved in, IEA; IBA

GO term: tRNA re-export from nucleus
The directed movement from the nucleus to the cytoplasm of a tRNA that was previously exported to the cytoplasm and then imported back into the nucleus. The processes of primary tRNA export and secondary export (re-export) can be distinguished because in organisms in which tRNA splicing occurs in the cytoplasm, the export of a mature tRNA must occur by re-export.
Identifier: GO:0071528
Synonyms: tRNA reexport from nucleus
Parent terms: is a tRNA export from nucleus
